Lipid Metabolism Impairement in non-Alcoholic Fatty Liver Disease
Homo sapiens, Enrichr library Elsevier Pathway Collection

Set type: genes taking part in a curated pathway
Resource: http://www.transgene.ru/disease-pathways/

Genes (32):
- ACACA (acetyl-CoA carboxylase alpha)
- ACLY (ATP citrate lyase)
- ACSL1 (acyl-CoA synthetase long chain family member 1)
- AKT1 (AKT serine/threonine kinase 1)
- CEBPA (CCAAT enhancer binding protein alpha)
- CREB1 (cAMP responsive element binding protein 1)
- CYP2E1 (cytochrome P450 family 2 subfamily E member 1)
- DGAT1 (diacylglycerol O-acyltransferase 1)
- FADS2 (fatty acid desaturase 2)
- FASN (fatty acid synthase)
- GCK (glucokinase)
- GK (glycerol kinase)
- GPAM (glycerol-3-phosphate acyltransferase, mitochondrial)
- GSK3B (glycogen synthase kinase 3 beta)
- HIF1A (hypoxia inducible factor 1 subunit alpha)
- IGF1R (insulin like growth factor 1 receptor)
- INS (insulin)
- INSR (insulin receptor)
- IRS2 (insulin receptor substrate 2)
- LDLR (low density lipoprotein receptor)
- NR1H3 (nuclear receptor subfamily 1 group H member 3)
- PCK2 (phosphoenolpyruvate carboxykinase 2, mitochondrial)
- PDPK1 (3-phosphoinositide dependent protein kinase 1)
- PFKFB2 (6-phosphofructo-2-kinase/fructose-2,6-biphosphatase 2)
- PGM1 (phosphoglucomutase 1)
- PIK3R1 (phosphoinositide-3-kinase regulatory subunit 1)
- PPARG (peroxisome proliferator activated receptor gamma)
- PPARGC1A (PPARG coactivator 1 alpha)
- PPARGC1B (PPARG coactivator 1 beta)
- SCD (stearoyl-CoA desaturase)
- SP1 (Sp1 transcription factor)
- SREBF1 (sterol regulatory element binding transcription factor 1)
